# ZNF396 (zinc finger protein 396)

Organism: Homo sapiens
Source: ChEA3 tissue library, osteoblast
Content: genes co-expressed with the factor in samples of this tissue

Co-expressed genes (300):
ZNF665, NLRC3, GOLGA8R, ZNF383, ATXN3, ZNF382, ZNF891, MTURN, NIBAN3, GLIPR1L2, PRODH, SIRT5, ZNF674, SLC25A45, GAB2, MYO15A, LRTOMT, TOGARAM2, GTF2IRD2, CATSPERG, LYPD5, ETFBKMT, GABPB2, USP49, FAM228B,
PPP5D1P, METTL8, PRAM1, LRRC57, OPHN1, MYCBPAP, ORC4, WDPCP, AK9, ZNF7, SH2D3A, KCNB1, ZNF554, ABHD12B, LRRC69, YWHAQP5, TLCD2, SLC27A5, SCIMP, ZKSCAN3, C12orf60, PRSS27, IKZF3, AL049794.1, NPFFR1,
PCDHA4, SYNJ2BP, MCF2L2, CCDC125, LY9, FCAR, TMEM182, ATP9B, STRC, MROH7, PTPN7, SLC14A2, PCBD2, AP005901.1, LIN28A, ZIK1P1, SLFN12L, KIR3DX1, ZBTB25, HAMP, AC009967.3, RP3-449O17.1, KPNA5, RIC3, TMEM105,
HERC2P5, NUGGC, HNRNPA1P54, POU2AF1, RPAP2, AP006285.1, AP006285.2, NMNAT1, KLRD1, ZNF713, ZNF766, MYLK3, YIPF4, MACC1, GGT6, TSLIG3C, OPRD1, RP11-10O17.1, CYSLTR1, PSPN, NOPCHAP1, RP11-308D16.2, ZNF774, SAG, RP11-153M7.3,
PGPEP1, MOGAT3, UPB1, AP4S1, MYH7B, RP11-169L17.3, FAM221A, MPIG6B, ZNF233, CTD-3088G3.8, UBE2Q2P2, OLA1P3, C4orf36, MIPOL1, KIAA2012, ZNF26, KIAA1328, CFAP92, GFI1B, ZC3H11D, CFAP54, TNFRSF9, SLC24A4, VWA5B1, ADIPOQ,
CYP4F8, CFAP74, C12orf76, SLA2, SLC35E3, PCSK6, SYT17, RAB3IP, CCDC122, SLC9A4, RPL21P122, DNAAF1, SSTR2, ATCAY, KCNJ5, SULT1B1, ACKR2, MGAT4C, CFAP221, HLA-DQA1, HP, SACK1F, PYHIN1, TMEM45A, SPN,
FRK, IGHVII-20-3, SYTL1, CFAP251, ARL5C, CFAP107, HERC2P8, ASB3, MEFV, AARD, CCDC90B, CA5A, MPLKIP, AC073065.3, IYD, HMGB1P39, KLHL6, EPB41L4A, ZBTB8B, PKP4, XKR4, TRAPPC2, VSIG1, MRPS17P1, AGBL1,
ZC3H12D, CDC20B, C15orf40, MANSC1, RP11-153I24.5, ZNF793, MTO1, CCR4, RP11-307A17.2, LAIR1, REDIC1, ZNF347, TMEM212, A2ML1, IL12RB1, MUC5B, HBG2, TAF1L, RASGRP3, CABP4, TMEM266, EPPIN, FBXW4, SHC1P2, TP53INP2,
TCEANC2, RP11-111M22.2, CTB-134H23.3, REL, C2CD3, MUC4, ZNF506, RP11-2I17.1, NKAP, MORN3, DPY19L2P2, SLC36A2, XKR9, SLC3A1, PDZD7, PLIN5, CRX, STK33, CYP3A5, CDHR4, ACOXL, LST1, HCAR1, GRAMD4P3, CYP2B7P,
PCDH11Y, NAPB, ZNF70, STUM, GSG1L, FAM241A, NECTIN4-AS1, NOS1, ASTN2, SPACA6, DUX4L19, CCDC30, TRAK2, CYP4B1, TERB1, FAM153B, KCNT1, GNRHR2, FCRL2, PTGR2, DUSP28, ZNF19, PTK6, RGR, MDS2,
IL40, CA11, LINC02898, RP11-124D2.7, TRPV3, AL645728.1, POU6F2, CYB5R5, SEC14L6, GSG1, CALB1, SRGAP3, SYP, GOLGA6L9, CACNG8, CRIPTO, ACBD7, KIN, TRPM8, IGHVII-30-43, RP11-483E23.2, RP11-814E24.1, CFAP97D1, SLC44A3-AS1, FAM153A,
HMGB3P18, FSIP2, C2orf92, H2BC26, SV2B, CTC-539A10.7, RPS6KA5, SVOP, CEACAM22P, AL354828.2, RP11-566K19.12, CACNA1F, ZNF345, TMPRSS3, ZNF556, EVPL, IGLV3-19, TRIM73, SFTPB, RP11-467J12.4, CTC-281F24.3, AC110926.4, PABIR3, CIMIP5, PALM3
